# MYOG (myogenin)

Organism: Homo sapiens
Source: ChEA3 tissue library, heart
Content: genes co-expressed with the factor in samples of this tissue

Co-expressed genes (300):
MYOD1, MSTN, CHRND, EN1, ZIC4, MYH3, MYH15, SIX1, PAX7, PADI2, MYH8, CALML6, ARPP21, TBX15, MYL11, CACNA1S, STAC3, KLHL40, IGFN1, CHRNA1, SLC36A2, MYH2, MYL1, TNNC2, TMOD4,
CACNG1, RYR1, MYH1, PRKAG3, ITIH6, AMPD1, TNNI2, PPDPFL, MYBPC2, MYF6, ATP2A1, ATP2B2, PPP1R27, NEB, LBX1, MYBPC1, CLCN1, SMTNL1, MYLK2, AGBL1, SLC8A3, LRRC30, FHL3, TMEM52, UCP3,
ART1, PFKFB1, DUSP29, MYOZ1, CIMIP2B, ASB5, ARX, NOS1, TP63, SH2D1B, SCN4A, TMEM233, RP11-390M11.1, RP11-259P15.4, PRKCQ, LRRC3B, NEURL1, CHRNA10, SALL4P7, UNC13C, SLAMF6P1, TNNT3, RP5-966M1.6, CA3, MYOZ3,
USP6, CACNB1, BIN1, RP11-46I8.4, FGF6, JPH1, KRT18P62, BOLL, ANKRD23, KCNA7, PLCD4, RP11-345K20.2, CASTOR3P, CHRNG, RP11-730A19.5, TRIM72, DDIT4L, YIPF7, GBX1, KIAA0408, FBP2, PA2G4P3, ATP1B4, ADARB2, ADCY2,
ANKRD39, COMP, RHOBTB1, MYMK, TNNT1, SLN, PHKA1P1, HNRNPA1P66, PYGM, ALX4, HSPA8P6, ITGB6, RBM22P1, CASQ1, AGMAT, CDHR4, VGLL2, AF121897.4, SNRPGP4, MYF5, MYOT, BEST3, DENND2C, CDH20, ACTN3,
SLC38A4, SCRG1, RP11-1042B17.2, KERA, STAG3, RP11-18B3.3, XKR3, FAM181A, MFSD1P1, KCNK2, MKX, CNKSR1, HOXC5, HNRNPA1P70, CLTCL1, CHRNB1, LCE3A, AC009336.19, KRT42P, DIRAS2, KCNT1, DYRK1B, RPL18AP3, SERBP1P6, CHAD,
CTD-2265D6.2, SIX4, SERPINB7, CXCR6, AC096664.2, AC017028.1, PAX3, IL20RB, CASTOR2, SULF1, TSPYL6, RYR3, POSTN, RP5-1087E8.2, AQP4, ELOCP33, CFHR1, HOXC8, MEGF10, APOL5, CAPN3, DEPTOR, RPL13AP5, RP11-255I10.1, MSANTD1,
IQCN, KLHL41, RP11-497H16.5, KLHL33, KRTAP9-6, MYBPH, HDAC4, ABLIM2, KRT17P4, RPS2P46, LSMEM1, RP11-259G18.2, MSS51, MYLK4, MAMSTR, PLEKHG4, AC069542.1, AC096949.1, CMBL, AMPD3, ASB16, ATP1A4, RASA4B, RAPSN, CCR9,
SDAD1P4, CCNL2P1, RASA4, PHKA1, CNNM3, IL26, ACAN, SYCP1, RPL21P122, TMEM38A, IL23R, CTRC, TGM5, HOXC4, TGFBI, RP11-328L11.1, IGHVII-44-3, KCNMA1, ATF5, HYAL4, DMRT2, AC013439.4, ZFHX4, MYOC, RPS6P20,
AL354828.2, SPATA31G1, ISLR, ANGPTL7, C14orf39, FLT1P1, RBM22P2, PDE4C, KCNJ9, COL11A1, CDH18, Z69890.1, C1QTNF3, MAPK12, FOXE1, RP13-198D9.4, COL12A1, CMB9-22P13.1, HOXD8, RP11-346I3.2, CTD-2540L5.9, MEI1, CFAP100, AKR1B10, TMCO2,
CTD-2651B20.5, MIOX, MAP2K6, MS4A10, SHROOM2P1, RP11-44M6.3, PFKFB3, OR10AD1, EMX2, MMP3, GHR, RP11-486O13.5, ASB4, HOXA5, MLXIP, EGF, ZIM3, CTD-2146O16.1, CFAP107, ITGAD, CRLF1, KNOP1P4, PENK, CORO6, MRLN,
PSMD10P2, RP11-528A10.2, BCL9P1, OSBPL7, OSBPL6, MN1, TCEA3, MEF2C, PCNT, PRPH2, CAMK2A, AC008914.1, RNASEH2CP1, RTN2, FAM184B, RP11-2I17.1, RP11-5N19.3, CD248, CLIP1, ATXN7L2, IGHVII-28-2, RPL7P3, CSTL1, CTB-134H23.3, GDA
